Calcineurin (PPP3CA)
Therapeutic Target Database, successful target

Gene: PPP3CA
Synonyms: Serine/threonine-protein phosphatase 2B catalytic subunit alpha isoform; Calmodulin-dependent calcineurin A subunit alpha isoform; CNA; CAM-PRP catalytic subunit; CALNA
Class: Phosphoric monoester hydrolase
EC number: EC 3.1.3.16
Function: Many of the substrates contain a PxIxIT motif and/or a LxVP motif. In response to increased Ca(2+) levels, dephosphorylates and activates phosphatase SSH1 which results in cofilin dephosphorylation. In response to increased Ca(2+) levels following mitochondrial depolarization, dephosphorylates DNM1L inducing DNM1L translocation to the mitochondrion. Dephosphorylates heat shock protein HSPB1. Dephosphorylates and activates transcription factor NFATC1. In response to increased Ca(2+) levels, regulates NFAT-mediated transcription probably by dephosphorylating NFAT and promoting its nuclear translocation. Dephosphorylates and inactivates transcription factor ELK1. Dephosphorylates DARPP32. May dephosphorylate CRTC2 at 'Ser-171' resulting in CRTC2 dissociation from 14-3-3 proteins. Calcium-dependent, calmodulin-stimulated protein phosphatase which plays an essential role in the transduction of intracellular Ca(2+)-mediated signals.

Drugs by highest clinical status
Approved: Tacrolimus (inhibitor); Voclosporin (inhibitor); Ciclosporin (inhibitor); Pimecrolimus (inhibitor)
Investigative: L-685,818 (inhibitor)
